Organism: Homo sapiens
Source: miEAA, GO Annotations indirect mature

microRNAs (171):
hsa-let-7a-5p, hsa-let-7b-5p, hsa-miR-10a-5p, hsa-miR-10b-5p, hsa-miR-1199-5p, hsa-miR-1206, hsa-miR-1238-5p, hsa-miR-1250-3p, hsa-miR-125b-2-3p, hsa-miR-1273h-3p, hsa-miR-1275, hsa-miR-128-3p, hsa-miR-1296-3p, hsa-miR-130b-5p, hsa-miR-137-3p, hsa-miR-141-3p, hsa-miR-146a-3p, hsa-miR-148a-5p, hsa-miR-148b-3p, hsa-miR-151a-5p, hsa-miR-151b, hsa-miR-153-5p, hsa-miR-16-5p, hsa-miR-17-5p, hsa-miR-181a-5p,
hsa-miR-182-5p, hsa-miR-183-5p, hsa-miR-186-5p, hsa-miR-192-5p, hsa-miR-193b-3p, hsa-miR-196a-5p, hsa-miR-198, hsa-miR-200a-3p, hsa-miR-205-5p, hsa-miR-2113, hsa-miR-214-3p, hsa-miR-218-5p, hsa-miR-25-3p, hsa-miR-26a-5p, hsa-miR-26b-3p, hsa-miR-26b-5p, hsa-miR-27a-3p, hsa-miR-302c-5p, hsa-miR-30b-5p, hsa-miR-3121-5p, hsa-miR-3123, hsa-miR-3131, hsa-miR-3166, hsa-miR-3191-5p, hsa-miR-32-5p,
hsa-miR-3202, hsa-miR-320a-3p, hsa-miR-324-3p, hsa-miR-329-3p, hsa-miR-335-5p, hsa-miR-340-5p, hsa-miR-342-3p, hsa-miR-34a-5p, hsa-miR-3613-3p, hsa-miR-362-3p, hsa-miR-363-3p, hsa-miR-3658, hsa-miR-3664-5p, hsa-miR-3667-3p, hsa-miR-367-3p, hsa-miR-3678-3p, hsa-miR-382-3p, hsa-miR-3941, hsa-miR-3943, hsa-miR-412-3p, hsa-miR-423-5p, hsa-miR-4254, hsa-miR-4263, hsa-miR-4271, hsa-miR-4303,
hsa-miR-4308, hsa-miR-4422, hsa-miR-4423-3p, hsa-miR-4447, hsa-miR-4472, hsa-miR-4481, hsa-miR-4517, hsa-miR-4525, hsa-miR-4635, hsa-miR-4643, hsa-miR-4658, hsa-miR-466, hsa-miR-4665-5p, hsa-miR-4672, hsa-miR-4691-5p, hsa-miR-4719, hsa-miR-4720-3p, hsa-miR-4723-5p, hsa-miR-4725-3p, hsa-miR-4729, hsa-miR-4743-3p, hsa-miR-4745-5p, hsa-miR-4747-5p, hsa-miR-4753-3p, hsa-miR-4758-5p,
hsa-miR-4761-5p, hsa-miR-4762-3p, hsa-miR-4768-5p, hsa-miR-4771, hsa-miR-4778-5p, hsa-miR-4804-3p, hsa-miR-484, hsa-miR-494-3p, hsa-miR-495-3p, hsa-miR-495-5p, hsa-miR-500a-3p, hsa-miR-500a-5p, hsa-miR-5010-5p, hsa-miR-507, hsa-miR-510-3p, hsa-miR-5196-5p, hsa-miR-526b-5p, hsa-miR-550b-2-5p, hsa-miR-556-5p, hsa-miR-557, hsa-miR-5584-5p, hsa-miR-5688, hsa-miR-5689, hsa-miR-5695, hsa-miR-5696,
hsa-miR-5698, hsa-miR-570-3p, hsa-miR-578, hsa-miR-579-3p, hsa-miR-603, hsa-miR-6077, hsa-miR-611, hsa-miR-615-3p, hsa-miR-625-5p, hsa-miR-651-3p, hsa-miR-655-3p, hsa-miR-664b-3p, hsa-miR-671-5p, hsa-miR-6728-3p, hsa-miR-6734-3p, hsa-miR-6740-3p, hsa-miR-6751-3p, hsa-miR-6754-3p, hsa-miR-6779-3p, hsa-miR-6780b-5p, hsa-miR-6790-5p, hsa-miR-6792-3p, hsa-miR-6807-5p, hsa-miR-6809-3p, hsa-miR-6817-3p,
hsa-miR-6833-3p, hsa-miR-6835-3p, hsa-miR-6837-3p, hsa-miR-6845-3p, hsa-miR-6853-3p, hsa-miR-6870-5p, hsa-miR-6873-3p, hsa-miR-6873-5p, hsa-miR-7-5p, hsa-miR-7110-3p, hsa-miR-7111-5p, hsa-miR-7154-5p, hsa-miR-767-5p, hsa-miR-7844-5p, hsa-miR-8060, hsa-miR-8485, hsa-miR-877-5p, hsa-miR-92a-3p, hsa-miR-92b-3p, hsa-miR-942-5p, hsa-miR-98-5p

microRNA set: cysteine-type endopeptidase inhibitor activity (GO:0004869)
